# heterotetrameric polyprenyl diphosphate synthase complex

Organism: Xenopus laevis
Source: Gene Ontology annotations
Aspect: cellular component
Evidence codes: IEA electronic annotation

A heterotetrameric complex located in the mitochondrial inner membrane that possesses polyprenyl diphosphate synthase activity involved in the synthesis of the isoprenoid chain of ubiquinone whose length varies between organisms. In S. pombe it is a heterotetramer of Dlp1 and Dps1.

Genes annotated directly (2):
- pdss1.L (decaprenyl diphosphate synthase subunit 1 L homeolog): part of, IEA
- pdss1.S (decaprenyl diphosphate synthase subunit 1 S homeolog): part of, IEA

Identifier: GO:0032478
Parent terms: is a polyprenyl diphosphate synthase complex; is a inner mitochondrial membrane protein complex
